# androgen

Organism: Homo sapiens
Source: Harmonizome dataset GeneRIF Biological Term Annotations
Set type: biological term
Association: gene-biological term associations from literature-supported statements describing functions of genes
Measurement: association by literature curation

Genes (464):
AATF, ACAT1, ACAT2, ACTA1, ADAM10, ADAM9, ADAMTS15, ADIPOQ, ADM, ADRB2, AGT, AHR, AHSG, AKR1C2, AKR1C3, AKT1, ALPL, AMACR, AMH, ANKH, ANP32A, APC, APOA1, APOB, APOE,
APP, AR, ARNT, ASCL1, ATAD2, ATF3, ATF4, BAD, BAG1, BAX, BCAS2, BCL2, BCL2L1, BMX, BRCA1, BRCA2, CAD, CADM1, CALB2, CARM1, CASP3, CASP8, CAV1, CCNA1, CCND1,
CCND2, CCND3, CD24, CD44, CDC25A, CDC25B, CDC25C, CDC37, CDC6, CDH1, CDH2, CDK1, CDK20, CDK2AP1, CDK5, CDKN1A, CDKN1B, CEBPA, CEBPB, CFLAR, CHD8, CKMT1A, CLU, CMTM3, CPD,
CRH, CRP, CTCFL, CTNNB1, CXCL8, CYB5A, CYP17A1, CYP19A1, CYP1A2, CYP21A2, CYP2B6, CYP3A4, CYP3A7, DAB2, DAB2IP, DAPK3, DAXX, DCAF6, DDIT3, DDX5, DHCR24, DNMT3A, E2F1, EDA2R, EFCAB6,
EGF, EGFR, EGR1, EIF2S1, ELF3, ELK1, ELK4, EPAS1, ERBB2, ERBB3, ERCC3, ERG, ESR1, ESR2, ESRRA, ETS1, ETS2, EZH2, FAM110B, FAS, FER, FGF8, FGF9, FHL2, FKBP5,
FLNA, FMR1, FOLH1, FOXA1, FOXA2, FOXH1, FOXO1, FOXO3, FOXP1, FSHR, FST, FUS, GAK, GAPDH, GAS6, GATA2, GATA6, GLI1, GLI2, GNA12, GNAI1, GNAS, GNMT, GNRHR, GRP,
GSK3A, GSK3B, GSTM1, GSTT1, GTF2F1, HDAC1, HDAC7, HECTD2, HEXIM1, HEY1, HEYL, HFE, HGF, HIF1A, HK2, HMGB1, HMMR, HNF1A, HNRNPD, HNRNPK, HOXA5, HOXB13, HOXC8, HSD17B11, HSD17B2,
HSD17B3, HSD17B6, HSF1, HSP90AA1, HSPA8, HSPB1, HSPB2, HSPD1, HTR1A, HTT, ID1, ID4, IFI16, IGF1, IGF1R, IGFBP3, IGFBP5, IL18, IL4, IL6, INHA, INHBB, IPO7, ISG15, ITGB1,
JMJD1C, JPT1, JUN, JUND, KAT2B, KAT5, KAT7, KAT8, KDM1A, KDM3A, KDM4C, KISS1, KLF5, KLK14, KLK2, KLK3, KLKP1, KLLN, LATS2, LCOR, LEP, LHCGR, LIN28A, LMNA, LPAR1,
LPAR2, LPAR3, LPXN, MACROD1, MAGEA11, MAK, MAP3K8, MAPK1, MAPK8, MAPK8IP1, MAZ, MDM2, MED1, MET, MID1, MIF, MIR124-1, MIR15A, MIR17, MIR185, MIR210, MIR216A, MIR221, MIR331, MIR375,
MIRLET7C, MME, MMP2, MMP8, MMP9, MSMB, MSTN, MT2A, MUC1, MYC, NANOG, NAT1, NCAM1, NCOA1, NCOA2, NCOA3, NCOA4, NCOA6, NCOR1, NCOR2, NELFCD, NEWENTRY, NFE2L2, NFKB1, NFKB2,
NKX3-1, NONO, NPM1, NR0B1, NR0B2, NR1H3, NR2C1, NR3C1, NR4A1, NR5A1, NRF1, NRIP1, NRP1, NSD1, OXTR, PA2G4, PAK6, PAPSS2, PARK7, PAWR, PAX2, PAX6, PBX3, PCGEM1, PDE8A,
PEBP1, PELP1, PFKFB2, PGR, PHB1, PIAS3, PIAS4, PIK3CA, PIK3CG, PIM1, PIN1, PIP, PKN1, PLK1, PLPP1, PMEPA1, PML, POLR2A, POU2F1, PPARA, PPARG, PPARGC1A, PRDX1, PRDX2, PRKAB1,
PRKACA, PRKCA, PRKD1, PRKDC, PRNCR1, PROM1, PRPF6, PRUNE2, PSAP, PTEN, PTGER3, PTGES3, PTGS2, PTHLH, PTK2B, PTPN1, PTPRA, PURA, QRFP, RAB1A, RAF1, RALA, RAN, RB1, RBAK,
RBL1, RBP4, RCHY1, REPS2, REST, RETN, RGN, RGS2, RHOA, RHOB, RLN2, RNASEL, RNF14, ROCK1, RUNX2, S100P, SCD, SCGB2A1, SERPINB5, SET, SFRP1, SFRP4, SGK1, SGK3, SGTA,
SHBG, SHC1, SHH, SIAH2, SIRT1, SKP2, SLC6A3, SLC7A5, SLC7A6, SLCO1B3, SLCO2B1, SMAD1, SMAD3, SMARCD1, SNAI2, SOCS2, SOD2, SOX9, SPAM1, SPEN, SPOP, SQSTM1, SRC, SRD5A2, SREBF1,
SREBF2, SRF, STAT3, STAT5A, STK11, STK4, STS, STUB1, SULT2A1, SUMO1, SUPT20H, SVIL, TCF7L2, TERT, TGFB1, TGFB1I1, TGM4, TIMP1, TIMP2, TMEFF2, TMPRSS2, TNF, TNFAIP3, TNFRSF10B, TNFRSF11B,
TNFRSF21, TNFSF10, TNK2, TP53, TPD52, TRDMT1, TRMT11, TRPM8, TRPS1, TSC2, TSG101, TUBB3, TUBB6, TWIST1, UGT2B15, UGT2B17, UMOD, USP10, USP26, UXT, VAV3, VCAM1, VCAN, VCL, VDR,
VEGFA, VHL, WDR77, WNT3, WNT4, WWOX, XRCC5, XRCC6P2, YWHAZ, ZBTB7A, ZEB1, ZMIZ2, ZNF366, ZNF652
